FBXL18 (Homo sapiens): relations recorded in MSigDB transcription factor motif sets

FBXL18 has its expression controlled by GATA1; LMO2; MAF; YY1.